# EB1

Organism: Homo sapiens
Source: Harmonizome dataset Klijn et al., Nat. Biotechnol., 2015 Cell Line Gene Expression Profiles
Set type: cell line
Association: gene-cell line associations by differential expression of gene across cell lines
Measurement: gene expression by RNA-seq

High expression (1640):
DUSP2, NFKBIE, TRAPPC2, PUDP, HMCES, UBE2L6, ZRSR2, PIP4K2A, SEPTIN6, RPS4X, CD72, PSMB9, PDE7A, SNORA7A, LOC100508408, CLEC2D, LAP3, MIR423, C6orf163, PIK3AP1, PSME2, LOC100506562, CD83, RPS13, MRPL44,
BIK, SCARNA9, MT-TN, SLC39A9, MT-TA, STX17-AS1, SP110, FLVCR1-DT, FAM87B, MDS2, GABARAPL2, HLA-DOB, LOC389247, MRPL42P5, SP140, LOC100131655, LPAR5, ZNF207, PUS10, BMS1P20, C21orf91-OT1, NT5C3A, UVRAG, MED28, EBLN3P,
INIP, PHF11, EIF2S3, PNRC2, NFKB1, EPS15, HLA-L, CEPT1, IFIH1, DBI, TSLIG1, LOC100289495, PSME1, SCIMP, RPL6, LOC100130950, TSGA10, LRRC37A2, C2orf76, TRANK1, MIR4271, LGALS9, NSMCE3, C21orf91, RPL41,
ZFAND4, BIRC3, RABGAP1L, TMEM131L, ALPK1, GEN1, ANKRD31, PRDM2, ZNF267, BMP2K, LOC100287329, ASMTL-AS1, HCP5, EED, SP100, ZBTB32, UBE2E1, AKAP17A, LYSMD2, CD37, TRIM69, TEC, HLA-DMA, SCLT1, PPM1K,
ZNF586, CHMP5, RPS23, ZFX, MIR922, MIOS, CEP19, APOL3, NIN, PPM1N, ZCCHC7, PSMB8, ARRDC3-AS1, ZNF143, STAT4, USP30-AS1, TNFAIP3, C11orf65, TRAFD1, LCP1, CWC22, CD58, SNORD102, GM2A, MIR616,
ADPRM, HELQ, CEP83-DT, NFATC1, EIF2AK2, MIR4263, RPL34, BCL2A1, SLC25A12, PSMB8-AS1, HVCN1, FBXW11, POU2F2, RABEP1, PCGF5, EGR2, CXorf38, NSRP1, IFI30, STRBP, STX17, TRIM22, NPIPB4, CEP57, ASMTL,
FUBP1, TMEM123, TESK2, MSANTD4, GBP2, OAS1, CCDC69, ANKRD13C-DT, RPS10, SNORA1, HMGN2P46, NUP88, ZNF318, SOCS1, SGPP1, RAB8B, TAF1D, CAMK2D, LOC727896, TANK, SPACDR, SNORA27, PARP11, ISG20, CCDC28B,
CCDC13, CTSS, FIG4, RHOBTB2, DDHD1, JAK2, NSA2, ERH, LOC374443, SHOC2, RASGRP3, TCEANC, TERF2IP, MDFIC, FAM241A, CCDC88A, LRCH1, ITGAX, ZNF658, SNX2, LOC642441, TRAF1, ENTPD1-AS1, MIR4667, MIR4700,
PMAIP1, PTGER4, SETX, FLJ21408, CLEC4A, IFIT5, COMMD1, PRKAR2B, NLRC4, SNX11, TNFRSF13C, MTF2, OAS2, BFSP2, DENND4A, RAB30, KCNMB4, LAPTM5, TRIM78P, CNOT4, LOC100288842, BACH2, ZNF563, SMIM14, NUB1,
MIR4639, LOC100130856, GTF2H2C, RPL10A, ROCK1P1, MX1, UHRF2, PHACTR1, ABI1, SLC25A6, APLF, TMEM69, CCZ1, HELB, TRIM21, HIGD1B, SNORD21, PPM1A, PTAFR, CCDC32, AFTPH, TTC21A, USP12, CARINH, KCNIP2-AS1,
STK17B, NPPA-AS1, COPS4, CCNG2, DCAF12, SMAP2, GPR75-ASB3, BCL7A, UBE2E2, CRYBB2P1, RPL24, LOC100505716, RPS10-NUDT3, PLAC8, CHKB-DT, UBE2G1, IFIT3, RPS10P7, ASB3, ENTPD1, LOC653739, NKAPD1, TLR9, TBX21, CCT8,
ITGAM, CPNE5, TBC1D1, SWAP70, STS, TIFA, FNBP1, MIR761, PPP3CB, TVP23A, IFI35, HDIP1, GRK3, DESI2, SSBP2, SNORA66, TAS2R19, HIKESHI, GLIDR, CYLD, SMG1P2, SATL1, EDEM1, FBXO16, MED14,
GCSAM, DNAI7, TAP1, IRF1, PARP8, PARP9, LOC100093631, MX2, SMC6, DTX3L, LOC100129518, KIF9-AS1, MOB1A, MRPL45P2, PPP2R2A, GNPDA2, HSD17B7, RAD50, ACAT2, GBP1, RAP1A, LOC100129781, TAP2, FCHSD2, MIR632,
TAF7, TAS2R68P, SNORD42B, RBM26-AS1, SCART1, SMAD5-AS1, MYD88, SPACA9, TFEB, MOB3A, MIR600, LOC100507250, CD27, SAMTOR, ASPHD2, MTHFR, TDRD7, PLCG2, FCMR, SIRT4, FAS, SS18L2, KDM6A, CDKL3, RFTN1,
TBCA, DYNC2LI1, E2F5, COMMD6, FDFT1, KLLN, UPB1, STAT1, SLIRP-OT1, SPATA24, ANGPTL6, NPIPB11, BCL6, ACTR3, SRP54, ABRACL, UBL7-DT, SNORD45B, PRMT9, RPL22, IRF2, NUBP1, MAST3, IFI16, MYCBP2,
ARPC2, RAB3GAP1, LOC644936, CD74, MRPL39, RPL39, SAMHD1, GEMIN8, TNFAIP8, RB1, THG1L, WARS1, TBPL1, RNF138P1, TFDP2, TMEM266, MAP2K6, SLC2A5, NRG4, MRPL42, ZNF137P, DGUOK, SNORA68, ATE1OSP, METTL15,
PELI1, HAT1, SNAI3-AS1, PRKCE, PIK3CA, SAMD9L, CSK, RAD17, FAM107B, TOP1P1, PKIG, C19orf38, RPL13AP5, TOB1-AS1, THAP9, GCH1, NCOA1, OSBPL9, RPL26, APOBEC3F, GTF2E2, QTMAN, PLCL2, P2RX5, WAPL,
MYLIP, IL4R, CASP7, RASSF2, KDM2B, ICOSLG, NPPA, IQCB1, MCUB, SRP54-AS1, DCK, PIK3CD, PNRC1, ZUP1, UCP2, ARHGAP30, PRKAR2A-AS1, DNAJC8, PNPT1, DNAJA2, SAMD13, GRHPR, CCDC122, ZFP1, MIR7-1,
NPIPB3, ZNG1E, ATP8A1, B2M, TRIM38, BST2, INTS6, LOC441242, LOC390937, C1D, TENT2, RCBTB1, SNAP23, BLOC1S6, C3orf38, RMI2, ISG15, THEMIS2, HLA-DMB, TAS2R14, ANKRD26, KRABD5, SIGLEC10, PMS2CL, RIPK2,
POC5, ARL5A, SETDB2, KBTBD3, METAP2, ARL14EP, CWC27, C2orf42, ELL3, ZNF638-IT1, APIP, LOC100128164, TAPT1-AS1, C10orf143, GGA2, CD22, CD27-AS1, PTEN, SNORD4A, SNORA72, UBXN11, TLR1, LMO4, SDHD, CCDC167,
ALKBH8, WDR41, HLA-E, N4BP1, MIR3614, CD79A, AMFR, R3HCC1L, FLJ37201, EIF3CL, RPS25, ARHGAP17, PIBF1, USP6NL, SEMA4A, TRIM26, RAD51B, SNX25, RPL9, SNORA59A, ZNF439, LYN, ZNF547, AP1AR, MYBPC3,
ELF1, PPP1CC, PRCP, RASGRP1, REL, STAT5B, CD160, LRRC70, AP3B1, TASOR, CXCR5, POTEI, SNORD45A, SNORD46, RPS18, LIPT1, SMG1P7, DRAM2, RELB, TAS2R20, S1PR2, PRPSAP2, POLR2D, LOC100289361, ZNF92,
LINS1, TEX9, HMGA1P4, DDX50, BTG2, TMSB4X, SNORA73B, CCDC117, CYFIP2, LDAH, TTC9C, ZNF26, ZKSCAN8P1, TMEM126A, ZCCHC10, TAPT1, THAP2, COX7A2L, POPDC2, RUMY1, LOC100506248, SEPTIN1, IZUMO4, PIH1D2, ZNF684,
SNORA69, GPBP1, PPP4R2, SNORD118, OTULIN, DARS1, IDI1, HNRNPA1P10, THOC7, IWS1, LOC389906, HESX1, CD99P1, GTF2H2, PXK, BKGD, LOC100130157, RPL37A, NUDT4B, MARCHF3, WDTC1, CAPZA1, SPDYE3, IFIT1, DCUN1D5,
SNORA25, EBLN2, SHLD1, CLEC16A, ZBTB25, CEP85L, IGFLR1, TLDC2, CEP83, CCDC81, HSCB, RPS15A, MTRF1, PRDM15, MAP4K1, HBS1L, AURKC, LOC100507634, STX7, MGC15705, DOK3, PPP3CC, DEPDC4, ALDOC, ATG4C,
POTEJ, FCRLB, TAF4B, SFT2D1, H4C3, BTG1, PCF11, USP15, MEF2A, TMEM217, ZNF383, MEF2B, GTF2H2C_2, WDSUB1, AASDHPPT, IFT57, RAC2, GNAL, RNF144B, BORCS8-MEF2B, RIC1, RPL21, WIPF1, ZNF101, PILRA,
ZNF160, SNORA3A, NFKB2, PPP2R3C, LOC100506379, SLC25A19, ZNF20, SDHAF4, GMIP, SNORA73A, FAM186B, RPS8, ANKRD44, CCNI, SNORD14B, PDE6G, RHOG, PRR29, USP28, MTRNR2L8, REPS1, TNFRSF10A-DT, RAET1K, ZNF506, VWA8,
RPL7A, UBE2N, NDUFAF7, NCKAP1L, R3HDM1, RTCA-AS1, IDI2-AS1, PNKD, EIF1B-AS1, EIF2AK3, SMIM45, TMEM106A, CFLAR-AS1, PPP1R2B, CTRL, STARD4, CSRNP1, RPS6KA1, STAT5A, PLEKHA2, HCLS1, RPL22L1, PPP1R7, RUFY3, NDUFA12,
CFAP68, DDX60, LOC285074, CLCN6, SNRPG, RAP1GDS1, DEF8, HSH2D, CENPH, ZNF107, SH3BGRL, PIAS1, CMTR1, TREX1, LINC00926, PPP2R5C, CCDC191, CATSPER2P1, PSMD6-AS2, EXOSC7, STARD7-AS1, USP9X, NT5C1B, SESN2, RAPGEF6,
RPP38-DT, LNPEP, THOC3, BAZ1A, PPIG, LOC730257, SLC30A4, GFOD1, MAP4K2, LINC00471, CNTRL, UIMC1, NEK9, STK4, ZNF136, WBP4, CCDC82, TBX19, HMG20A, ZNF430, RPL31, SSB, KCNIP2, POLD4, IKBKE-AS1,
GHRLOS, ANAPC16, RAD9B, PATL2, RUBCN, NACA2, RFC1, PROX2, TMA16, SUMO1P3, VCPKMT, POLR1D, TRIM34, SNORD36B, YAF2, PROSER1, ME2, CCDC138, MFAP1, USP18, ZNF782, LOC648771, SP140L, EIF2A, CRLF3,
UNC119, DOCK10, LOC100507462, ACAP1, STX8, ZFAT-AS1, DZANK1, TAF9, LOC729603, PSIP1, FDPS, ZC3H7A, LPXN, PTPN6, RAB9A, ATP23, RPS28, RAPGEF1, NUDT7, TNFSF4, PMCH, FOXO1, LARP7, RPS9, EAF2,
ZNF189, XPNPEP1, MAP3K8, TGIF2, ZNF37A, ACTR2, LOC728323, MIR1244-1, DYM, VEZT, SNORD100, TERF2, PCED1B, METTL14, C1orf220, TRIM5, MR1, NFKBID, RAB33B, RSL24D1, SUMO1, SNORD36C, RALGPS2, RPS7, TMEM256,
RAB3GAP2, RAB4B, GDI2, FCER1G, RPL32, GPSM3, SNORA52, RBM45, SNORD73A, RPS27A, HLA-G, LOC100506551, BCAS4, SARNP, RFX5, CBX3P2, MKNK2, RNGTT, LOC339666, ZMAT3, TESK1, ICAM1, RPS27, MASTL, RPAIN,
NCOA3, HCST, MRPS31, MBD2, DORIP1, MIR3654, RSRC1, SMG1P3, MBD4, FBXO48, ZFP69, OGFRP1, ZSCAN30, BRAF, ZNF490, SIRT5, NRL, LOC100652972, MIR3153, RPL29, FBXW7, NPAT, APOBEC3D, RPL5, SWT1,
CHMP4A, LSM14A, KCNN3, ODAD4, TMEM131, INTS12, ELK4, RSRC2, ADORA2A-AS1, CIMIP7, RNU7-1, ATP6AP1L, SLC15A3, PI4K2B, UBE2J1, RPL15, TMEM126B, FOXP1, RHEBL1, THUMPD2, C16orf46, PMS1, ZNF277, ZNF763, CCDC30,
LEKR1, H2BC13, ZC3H8, CC2D2B, NR6A1, SLC12A2-DT, LIG4, PIK3IP1, ATG12, SMU1, ZNF543, IL15RA, KLHL10, SNORA8, OXA1L, LOC285819, LCA5L, MSS51, SMIM20, DDX10, FAM76B, PTPRCAP, ACADM, RFESD, ZNF654,
IL16, CAB39L, HS2ST1, LEAP2, SNORD33, SNORD50A, LOC554249, N4BP2L2-IT2, CSF1R, RPL36AL, RBM17, TEX10, RPL27A, NOA1, LOC100507291, S100PBP, NAP1L1, LIMD2, LRP2BP, LOC100507306, EFCAB12, SOS1-IT1, LOC100287042, METTL25, PMS2P5,
BPNT1, NUS1, MIR600HG, SNORA9, NR4A3, NHLH1, RNASEH2B, TXLNG, DUSP5, SLC9B2, CYTH1, STX18-AS1, PA2G4P4, MIR3682, IFITM1, ARHGEF7, ZEB1-AS1, STX12, GNA13, MT-TE, H3C10, YARS1, PAN3, RPS20, SRRM1,
LOC100506459, RAN, KLRG1, USP25, MEIG1, TOP1, ADORA2A, SRP14-DT, DNAJB7, EIF3E, NMI, LSM6, RNF122, ZHX2, BUB1, C10orf88, RPL27, RFC3, EIF4G3, KYAT3, PDHB, POMP, CCDC18, RUMY4, EPCIP-AS1,
RPL11, NDUFAF1, GPR155, FBXO10, AASDH, POLN, ARHGDIB, HSP90AB2P, RPL36A, ZBED3-AS1, ATP5MG, GABPB1, MARCHF8, IDH1-AS1, FMNL3, FAM117A, UBE2D3, GRB2, PDS5B, SPDYA, TRMT10A, DNAI4, GPATCH11, EIF3L, LOC100506023,
KAT6B, RILPL2, NLRC3, SNORD38A, LOC100127974, ZNF100, GJA9, MKLN1-AS, USP50, PPP3R1, USP45, ZNF106, ACYP2, EEF1AKMT1, MGARP, PKD2L2, DLEU2, CUL3, ST6GAL1, MGC16142, C9orf85, HECA, RCL1, KDM4C, EIF1B,
YTHDC1, LINC00310, TMEM135, H2AC12, INO80C, MND1, RPS14, RPS15AP10, CDC40, TOP2B, LOC100652897, SNORD4B, HPRT1, FAM86JP, NOPCHAP1, GAS5, CNOT9, IFNAR2, HSF2, TAOK3, SLC15A4, TXNL4B, LOC100653247, MIR4723, UBAC2-AS1,
WAS, C3orf62, LRRK1, HSD17B6, LRRIQ3, SOWAHD, PPP1R9B, LOC100506844, RPL18, LOC257396, RWDD4, AGBL2, ARMH1, IRAK4, ZNF627, NACA4P, SNORD58C, TRA2A, PPP2R3B, PCNP, SLC4A9, FMO4, NSUN6, ZNF700, PARP14,
DNAJC28, INE1, TRAF3IP2-AS1, OASL, SH2B2, PAG1, ARHGAP44, PRO0611, TBK1, SNORD12C, NAPSA, WEE1, RPS5, SLC39A8, CEP135, ELP2, RTCA, LINC00652, ZNF22, RPS24, ZNF182, TMEM243, UBA52, SEMA4D, EFCAB7,
MRPS33, LRRC39, PSMA4, SMG1P1, PPP4R3B, AKNA, RALBP1, RPS19, PPA1, TIMM8B, MYO1G, LOC100507412, MAP3K4, SETD2, MIR4469, FBXL9P, RPA1, TSPAN33, RBM23, CREB1, UBE3D, ZNF561-AS1, SLF1, CCM2, LAT2,
PRKD3, TRAPPC2B, FKBP5, WARS2, RWDD2B, ESR2, PIERCE2, PEX5, ZKSCAN3, MIR106B, CDC26, CYP2R1, MYO15A, JMJD1C, NUCB2, SNX30, MED17, WDFY1, CORO1A, ZCCHC2, SMDT1, CNOT2, SNORA3B, TBC1D32, ZMYM5,
TMEM38A, SNORD5, ZBTB10, B3GNT2, PIM2, HERPUD1, GIN1, SNORD6, TOR3A, COX7C, N4BP2L1, UTP3, CEP128, KATNBL1P6, JPX, MED26, SPOP, ITPR1, TFB1M, HERC3, TMA7, GRSF1, ZC3H15, ATP6V1A, IFIT2,
MIR4741, PSD4, TNFSF9, SS18, DPH5, MTHFD2, NT5DC1, LOC100132352, AOX2P, SEC61B, MTA3, LTB, MFN1, DPH6-DT, ANP32B, CAB39, PAIP2, ZNF487, MIR4680, ZNF766, C1orf50, LOC286437, RSL1D1, NCK1, SERF2-C15ORF63,
EEF1G, MYBPC2, PTPN7, COX5A, ARL17A, HMGA1P8, RIGI, USP10, MIR4315-1, LIN54, DLAT, LOC100506746, PFN4, DRC2, SSH2, ABHD17B, AKIRIN2, PPP1R8, IRF7, MRPL48, ARHGAP9, GIT2, OFD1, RTRAF, MARCHF1,
FXN, ZNF138, MTERF1, SERPINE3, LTA4H, GINS3, IRAK1BP1, PHEX, PTK2B, FHIT, MAX, ZNF225, SAMD15, PNPLA8, ST7-AS2, VPS13C, SNORA53, PLEKHF2, RUSC1-AS1, MED18, IQSEC1, SLC25A33, RPL7, LOC646021, RPL23,
FKBP15, SRRD, FGF7P3, SHISAL2B, HEATR4, ORC6, ATR, DUSP22, ZNF230, FSD1L, TNFSF13B, GDF11, WDR89, APOL6, ZNF674, SMG7, SMC1A, KLHL8, STARD7, ZCWPW1, MANBA, ZNF571, C1orf162, PPP4R1L, SNORA65,
NLRC5, RIBC1, YWHAEP1, ACP4, CTH, LOC100506753, SEMA7A, SLC35D1, RSPO1, ELF2, SNORA26, TTLL9, ANKRD33B, FBXO42, GAS5-AS1, STIM2, ABRAXAS1, BNIP2, EHD1, PHF3, ZBTB24, UPF2, SLC6A16, RAMAC, GEMIN2P2,
ZNF726, TBC1D10C, MPPE1, TASOR2, REV1, NPIPB5, SIDT1, JAZF1, ADO, ZNF19, IL4I1, ETS1, INSR, AK9, TAF1A-AS1, SNORD58A, RYBP, ATP2B1-AS1, GP6, CDC42, TSLIG3B, FUNDC2, PARP12, POLR1HASP, BTBD8,
PTENP1, LOC400099, ZNF85, RAP2A, RAB29, LIAT1, CDK14, DCAF17, CBFB, SPMIP4, HCG27, COX17, ZBTB49, CD82, C4orf33, LOC400590, CUTALP, MLH1, NSUN4, ZNF485, FAU, STAT2, PSMB10, TMLHE, LOC100130219,
MALT1, MEI1, PPTC7, IRF9, ZNF624, RPL19, EIF3F, FCHO1, ITGB2, RAB21, KCTD6, RBM25, TMEM116, ITSN2, GLRX, TSC1, TIGD4, AKAP13, RRN3P3, IER2, LOC100294341, APOBR, NEK8, KCTD18, CFAP58,
ATP5PO, PSAT1, C12orf60, PSTPIP1, BIRC2, ERICH6, CCDC192, VOPP1, TEX14, RFXAP, MED4, RBBP4, DRC10, MMAB, RLF, CCDC146, SRBD1, TMED8, H3-3A, RADX, SEL1L3, ZCCHC9, SNRPE, LOC100133315, TP53INP1,
SDCBP2-AS1, SNORD52, CNOT10, CBLN3, ATOSA, ZNF581, SNORD10, ETFDH, HMGCS1, EIF3M, SNORA67, CCDC90B, SNORD68, ABCE1, TXNDC11, LACC1, NFKBIA, TRIM59, APOBEC3C, PPP1R27, CRSP8P, ZNF709, MCMDC2, SAXO2, GPN3,
PTMA, TSGA13, ARHGAP24, MT-TT, SUMO2, SNORA21, MBNL1, RPS12, CDKL1, CARD8, DRC3, MT-ND6, NOP10, TRMT10B, TOMM20L, NUP210L, MED7, PLA2G4C, FAM53C, RERE, TCEANC2, TRAF3IP3, BTN2A2, ZNF322, KIF2A,
CHIC2, SNORA13, SNRPD1, MRPL50, FDXACB1, RSPH1, LOC283887, FBXO11, ARAP2, LOC100507557, RPL13A, CDV3, MT-TL1, ZNF14, IFI6, LOC100147773, ACSBG1, RBM18, MTFR2, NSUN3, FRG1, SCARNA16, RMND5A, ZKSCAN4, KDM4D,
AP3M1, CREM, LOC100506486, BTF3, KLRA1P, GNG7, TIPIN, MYB, MIER1, HMGCR, SPATA31H1, GTF2B, STAG3, DCAF6, DACT3, PLCXD1, GPR160, LOC100335030, DOCK11, LOC100506124, RPL3, ZSCAN32, DNAJA1, SERHL2, HMGN3-AS1,
CARD8-AS1, FAM162A, BCDIN3D-AS1, SNRPD2, ZNF273, MGC72080, CSKMT, IQCH, SNAI3, SNRNP40, ZNF681, ZNF93, ANKRD34A, CLHC1, MTRNR2L2, QRSL1, ZNF292, EIF2D, ETNK1, RIOK1, CFP, NRBF2, PDCD4-AS1, USP6, TRMO,
SLC25A38, HSDL2-AS1, RBBP6, ACAT1, IRF5, CHAC1, SERPINB9, RPL19P12, ZNF195, FAM114A2, POLQ, NSMCE1, MTRES1, INHBE, ZNF564, RPLP2, LINC00852, NCF2, SYNC, RASSF5, ZNF625-ZNF20, CCT6A2P, TP53, LOC400927, UCP3,
ANP32AP1, DUT, HMGN1, TIMM9, NIFK-AS1, ARID4B, LOC100506083, GCSH, MAP2K1, STAU2, ANP32CP, GLCCI1, SNORA62, ANAPC10, GPR179, ITPKB, LCK, PTRHD1, CCDC174, SNORD38B, ZNF169, TEFM, PSME4, ATAD1, SREK1IP1,
PPM1B, FUT8, PPP6C, CCP110, IL10RB-DT, IL23A, EIF4B, ZNF254, EXOSC9, TTI2, MOB1B, RPS6, LOC100505942, GEMIN6, CCDC66, MIR611, MSMO1, COMMD8, LIPE, MYO1F, CIAO2A, PTER, WHAMMP1, KTN1-AS1, ACOX3,
CDK17, ANKRD49, H2BC7, PHC1, INSIG1, ZNF525, PLEKHG1, HOMEZ, LAMTOR3, MARCHF7, RINL, CAMK2A, ZNF608, CEP120, DNAJC27
